Compound: ropinirole
Species: Homo sapiens
Database: DSigDB
Evidence: text mining of abstracts

Genes named with it (1):
- MAOB (monoamine oxidase B): PMID 23645294, 22691758, 24055209, 24055209, 21626552
